microRNA set: purine-containing compound salvage (GO:0043101)
Species: Homo sapiens
Database: miEAA, GO Annotations indirect mature

microRNAs (18):
hsa-miR-1-3p, hsa-miR-124-3p, hsa-miR-1296-5p, hsa-miR-133a-3p, hsa-miR-140-5p, hsa-miR-147a, hsa-miR-16-5p, hsa-miR-186-5p, hsa-miR-196a-5p, hsa-miR-4504, hsa-miR-4797-5p, hsa-miR-484, hsa-miR-5010-3p, hsa-miR-542-3p, hsa-miR-574-5p, hsa-miR-6818-5p, hsa-miR-6867-5p, hsa-miR-98-5p
